# LINC00309

Organism: Homo sapiens
Source: Enrichr library lncHUB lncRNA Co-Expression
Set type: genes whose expression correlates most with the named gene across public RNA-seq samples
Resource: https://amp.pharm.mssm.edu/lnchub/

Genes (100):
ADAM30, BATF, BLK, BORCS8-MEF2B, C1orf141, CBLL2, CCDC192, CCDC195, CCDC73, CCL17, CD19, CD37, CD72, CD79A, CD79B, CD80, CD83, CLEC17A, CLECL1, CNR2, CORO1A, DCLRE1C, DGKZ, ELL3, FAM186A,
FCRL2, FCRL3, GCSAM, GPR18, GYPB, HBD, HMHB1, IFIT1B, IL21R, IL23R, IRF8, KBTBD8, KLF1, KLHL6, LIMD2, LRTM3, MAP4K1, MEF2B, MFSD2B, MGAT4D, MS4A1, NCF1, NFKBID, NIBAN3, NLRP11,
NLRP4, OR10W1, OR10Z1, OR12D3, OR1A1, OR1A2, OR2AP1, OR2B3, OR4C13, OR4C46, OR4C5, OR4K5, OR51M1, OR51V1, OR52A5, OR5L2, OR6S1, OR8K1, OR9Q2, P2RX5, PAX5, POU2AF1, POU2F2, PRAMEF18, PTPRCAP,
RBM15, RGS13, RHAG, RHD, RPL21, SHISAL2A, SLC36A3, SLFN14, SMIM36, SP140, SPATA31E1, SPMIP7, SPTA1, TAS2R39, TERB1, TLR9, TMPRSS12, TNFRSF13C, TNFRSF17, TRIM75, TSLIG1, WAS, WDFY4, ZC3H12D, ZIM3
